Set: MP_DECREASED_GROWTH_HORMONE_LEVEL
Species: Mus musculus
Database: MSigDB 2026.2.Mm, Mammalian Phenotype Ontology
Description: less than the expected concentration of the hormone that promotes body growth, fat mobilization, and inhibition of glucose utilization
Exact source: MP:0005136

Members (34):
- Bicra (BRD4 interacting chromatin remodeling complex associated protein)
- Brs3 (bombesin-like receptor 3)
- Ctcf (CCCTC-binding factor)
- Drd2 (dopamine receptor D2)
- Egr1 (early growth response 1)
- Fgf21 (fibroblast growth factor 21)
- Gabrb1 (gamma-aminobutyric acid type A receptor subunit beta 1)
- Ghrh (growth hormone releasing hormone)
- Ghrhr (growth hormone releasing hormone receptor)
- Hmx3 (H6 homeobox 3)
- Igf1 (insulin-like growth factor 1)
- Insm1 (insulinoma-associated 1)
- Jund (jun D proto-oncogene, AP-1 transcription factor subunit)
- Lats1 (large tumor suppressor)
- Lhx3 (LIM homeobox protein 3)
- Lhx4 (LIM homeobox protein 4)
- Mbd5 (methyl-CpG binding domain protein 5)
- Mboat4 (membrane bound O-acyltransferase domain containing 4)
- Mir205hg (Mir205 host gene)
- Pax6 (paired box 6)
- Pcsk1 (proprotein convertase subtilisin/kexin type 1)
- Phf6 (PHD finger protein 6)
- Pou1f1 (POU domain, class 1, transcription factor 1)
- Prop1 (paired like homeodomain factor 1)
- Rasgrf1 (RAS protein-specific guanine nucleotide-releasing factor 1)
- Rims2 (regulating synaptic membrane exocytosis 2)
- Serp1 (stress-associated endoplasmic reticulum protein 1)
- Socs2 (suppressor of cytokine signaling 2)
- Sox2 (SRY (sex determining region Y)-box 2)
- Sox3 (SRY (sex determining region Y)-box 3)
- Sst (somatostatin)
- St3gal4 (ST3 beta-galactoside alpha-2,3-sialyltransferase 4)
- Stat3 (signal transducer and activator of transcription 3)
- Zfhx3 (zinc finger homeobox 3)
